Organism: Homo sapiens
Source: Enrichr library DisGeNET
Set type: genes associated with a disease
Resource: https://www.disgenet.org

Genes (499):
A1CF, ABCB1, ABCC1, ABCC3, ABL1, ACP5, ADAM11, AGRP, AHI1, AHR, AICDA, AKT1, ALK, ANTXR2, APC, APOB, APOBEC3G, APRT, ARTN, ASIP, ASPA, ASPM, ASZ1, ATF2, ATF3,
ATF7IP, ATG5, ATL1, ATL2, ATL3, ATM, ATN1, AZI2, B2M, BAK1, BAX, BCAP31, BCL10, BCL11B, BCL2, BCL2A1, BCL2L1, BCL3, BCR, BIRC5, BMP6, BUB1, BUB1B, BW52, BW61,
BW62, C3, CA9, CADM1, CAPN2, CARD11, CASP3, CASP8, CAT, CCL1, CCL17, CCL18, CCL19, CCL2, CCL20, CCL21, CCL22, CCL27, CCL3, CCL4L1, CCL4L2, CCL5, CCNB1, CCND1, CCR10,
CCR4, CCR7, CCR9, CD151, CD247, CD27, CD274, CD28, CD34, CD38, CD3D, CD3E, CD3G, CD40LG, CD44, CD5, CD52, CD58, CD68, CD69, CD70, CD80, CD86, CD9, CDK2,
CDK6, CDKN1A, CDKN1B, CDKN1C, CDKN2A, CDKN2B, CDKN2D, CDR3, CENPV, CFDP1, CFLAR, CHP1, CHPT1, CHUK, CIB1, CIB2, CISH, CNKSR3, CNTN2, CREB1, CREBBP, CRP, CSF2, CSNK1A1, CSNK2A1,
CSNK2B, CTAG1A, CTAG1B, CTCF, CTLA4, CX3CR1, CXCL8, CXCR4, CYP1A1, DAP, DCTN6, DEK, DHDDS, DLEU1, DLG1, DNALI1, DPP4, DSTN, E2F4, EGR1, EGR3, EIF3E, EIF4E, EIF4G2, ENO2,
EPC1, EPHB2, EPOR, ERVK-10, ERVK-18, ERVK-19, ERVK-20, ERVK-21, ERVK-24, ERVK-25, ERVK-32, ERVK-6, ERVK-7, ERVK-8, ERVK-9, ERVW-1, ERVW-4, ETS1, ETS2, EZH2, F9, FAS, FASLG, FBXW7, FCGRT,
FEZF2, FKBP4, FLT3LG, FN1, FOS, FOSB, FOSL1, FOSL2, FOXP2, FOXP3, FSCN1, FUT4, FYN, GATA3, GATA4, GDNF, GEMIN4, GLB1, GLP1R, GORASP1, GOSR1, GPR183, GSN, GSTM1, GSTO1,
GZMM, H2BC12L, HAL, HBZ, HDAC8, HERPUD1, HGF, HLA-A, HLA-B, HLA-DRB1, HMGA1, HMOX1, HNRNPA2B1, HNRNPC, HNRNPDL, HRES1, HSP90AA1, HT, IARS1, ICAM1, ICOS, IFI27, IFNA1, IFNA13, IFNA2,
IFNG, IFNL3, IFT172, IGH, IKBKB, IKZF2, IL10, IL13, IL15, IL16, IL1A, IL1B, IL2, IL21, IL21R, IL23A, IL27, IL2RA, IL2RB, IL2RG, IL3, IL4, IL4R, IL5, IL6,
IL6R, IL7, IL9, INTS6, IRF3, IRF4, IRF7, IRF9, ISG20, ITGAL, ITGAX, ITGB1, ITGB2, ITGB7, JAK1, JAK2, JAK3, JUN, JUNB, JUND, KAT5, KIAA1217, KIT, KLF4, KMT2C,
KRT20, KRT7, LAMC2, LAT, LCK, LGALS3, LIF, LMO1, LMO2, LOC102724334, LORICRIN, LRP1, LTA, MADCAM1, MAGI1, MAP4K5, MAPK1, MCL1, MDFIC, MDM2, MDM4, MEN1, MET, MIR106A, MIR1193,
MIR126, MIR143, MIR145, MIR146A, MIR150, MIR155, MIR223, MIR28, MIR31, MLH1, MMP2, MMP7, MMP9, MRC1, MRPL28, MS4A1, MSH2, MSH3, MSH6, MTAP, MTHFR, MTTP, MUC1, MUM1, MVP,
MYB, MYBPH, MYC, NAT9, NCAM1, NCKIPSD, NDRG2, NFKB1, NLRP3, NOG, NOS1, NOS2, NOTCH1, NOX5, NRP1, NRSN1, NXT1, OPN1LW, PAG1, PCBP4, PCNA, PDCD1, PDE4A, PDLIM2, PDLIM5,
PIAS3, PIK3CA, PIK3CB, PIK3CD, PIK3CG, PIM3, PLAU, PLCG1, PLVAP, PMS1, POLD4, POLE4, POT1, PRDM16, PRKCB, PRMT5, PSMD10, PSMD2, PSMD9, PTEN, PTH, PTHLH, PTK2B, PTPA, PTPN13,
PTPN6, PTPRA, PTPRC, QRSL1, RAB4A, RBP4, REG1A, RELA, RENBP, REXO1, RGS1, RHOA, RNA28SN5, ROPN1L, RPL17, RPSA, RTN4, S100A1, S100A4, S100B, SACM1L, SAI1, SATB1, SCLY, SELL,
SERPINH1, SIRT1, SLC12A9, SLC29A1, SLC2A1, SMAD3, SMAD7, SMARCA4, SNAP25, SNCA, SOAT1, SOCS1, SOX4, SPATA2, SPN, SPOCK3, SPP1, SPTAN1, SRPK1, STAMBPL1, STAT1, STAT3, STAT5A, STAT5B, SUB1,
SUGP1, SYK, SYT1, TAL1, TAL2, TARS1, TBC1D9, TBPL1, TBPL2, TCL1A, TCL1B, TERF1, TERF2, TERT, TET2, TFRC, TGFB1, THBS1, THUMPD1, TICAM2, TIGAR, TINF2, TLX1, TLX3, TM9SF3,
TMED2, TMED5, TMED7, TMED7-TICAM2, TMEM132D, TMSB4X, TNF, TNFRSF10A, TNFRSF10B, TNFRSF11A, TNFRSF11B, TNFRSF1A, TNFRSF4, TNFRSF6B, TNFRSF8, TNFSF10, TNFSF11, TNFSF4, TP53, TP73, TPPP, TRB, TRBC1, TRBV16, TRBV20OR9-2,
TRE-TTC3-1, TREH, TRGV3, TSPO, TUBA1B, TXN, TXNIP, TYR, UBL5, USP44, VAV1, VCAM1, VCP, VEGFA, VIM, WNK1, WNT5A, XIAP, XPO1, ZAP70, ZEB1, ZFP42, ZNF282, ZNRD2

Gene set: Adult T-Cell Lymphoma/Leukemia
